Organism: Homo sapiens
Source: Enrichr library Rummagene kinases
Set type: gene sets mined from supplementary tables of open-access papers
Resource: https://rummagene.com/

Genes (506):
ABI3BP, ABL2, ABTB2, ACVR2A, ADAM12, ADAMTS12, ADAMTS2, ADAMTS3, ADARB2, ADCY9, ADGRB3, ADGRG6, ADGRL3, ADGRL4, ADRA1A, ADRA1B, AFAP1L2, AGAP1, AGBL4, AGMO, ALCAM, AMBRA1, ANO6, APBB2, ARB2A,
ARHGAP10, ARHGAP15, ARHGAP22, ARHGAP24, ARHGAP31, ARID5B, ARMH4, ARSB, ASTN1, AVEN, B4GALNT3, BABAM2, BARX2, BBS9, BCL11A, BCR, BICC1, BMERB1, BMP5, BMP6, BRINP3, C1QTNF7, CA10, CACNA1C, CACNA2D3,
CACNG2, CACNG3, CACNG4, CADM1, CADM2, CALN1, CAMK2D, CASK, CBFA2T2, CCDC85A, CD247, CDH13, CDH2, CDH4, CDH8, CDK14, CELF2, CELF4, CELSR1, CHN1, CHN2, CHST11, CHST8, CHST9, CLMN,
CLMP, CLSTN2, CMSS1, CNKSR3, CNTN3, CNTN5, CNTN6, CNTNAP2, COG5, COL18A1, COL26A1, COL5A2, CPE, CPEB1, CPPED1, CPQ, CRADD, CRB1, CSMD1, CSMD3, CSRNP3, CSTPP1, CTDSPL, CTNNA2, CTNNA3,
CTNND2, CWC27, CYTH3, DACH1, DACH2, DCC, DCDC2, DCLK1, DENND1A, DGKB, DIAPH2, DIAPH3, DIP2C, DISC1, DLC1, DLG2, DLGAP1, DMD, DNAJC6, DNM3, DOCK1, DOCK4, DOCK5, DOK6, DPP10,
DPP6, DPYD, DSCAM, DSCAML1, DYNC1I1, EDA, EDIL3, EEFSEC, EFL1, EGFLAM, EGFR, EIPR1, ELMO1, ENOX1, ENTPD1, EPHA3, EPHA4, EPHA5, EPHA6, EPHA7, EPHB1, EPHB2, ERBB4, ESR1, ESRRG,
EXOC4, FAM171A1, FARS2, FBN1, FBXL17, FBXL7, FGF10, FGF7, FHIT, FIGN, FMN1, FNDC3B, FOXN3, FREM2, FSTL5, GABRA2, GABRB1, GABRB2, GABRG3, GALNT13, GALNT17, GALNT18, GBF1, GFRA1, GHR,
GLI2, GNAI1, GNAQ, GPC3, GPC4, GPC5, GPC6, GPHN, GPM6A, GPR176, GPR39, GRIA1, GRIA2, GRIA3, GRIA4, GRID2, GRIK1, GRIK2, GRIK3, GRIK4, GRIP1, GRM1, GRM3, GRM5, GRM7,
GRM8, GSG1L, GSK3B, GSTCD, HCRTR2, HDAC4, HDAC9, HIBADH, HIPK2, HS2ST1, HTR2A, HTR2C, IGF1R, IGFBP7, IGSF11, IGSF21, IKZF2, IL1RAPL1, IL1RAPL2, ITGA1, ITGBL1, ITPR1, ITPR2, ITPRID1, JAZF1,
KALRN, KAZN, KCNH1, KCNH5, KCNH7, KCNH8, KCNIP1, KCNIP4, KCNJ3, KCNJ6, KCNK13, KCNQ1, KHDRBS2, KHDRBS3, KIRREL3, LAMC1, LARGE1, LCORL, LDB2, LDLRAD3, LHFPL3, LHFPL6, LIN52, LIPC, LPP,
LRCH1, LRMDA, LRP1B, LSAMP, MACROD2, MAGI1, MAGI2, MAGI3, MAP1B, MAP2K6, MAP3K5, MAP7, MB21D2, MDGA2, MEGF11, MEOX2, METAP1D, MFHAS1, MKX, MLLT3, MOB3B, MRTFA, MSI2, MSRA, MTSS1,
NCAM1, NCAM2, NDUFAF2, NEGR1, NELL1, NFIA, NFIB, NHS, NIBAN1, NLGN1, NOL4, NOVA1, NPAS3, NPSR1, NR3C2, NR6A1, NRG1, NRG3, NRXN1, NRXN3, NSMCE2, NT5DC1, NTM, NTRK2, NTRK3,
OPCML, OPHN1, OXR1, PACRG, PARM1, PAX3, PBX1, PBX3, PCDH11X, PCDH11Y, PCDH15, PCDH17, PCDH9, PDE4B, PDE4D, PDE7B, PDGFC, PDGFD, PEX14, PGBD5, PHACTR1, PHACTR2, PHACTR3, PHLPP1, PIEZO2,
PKHD1, PLCG2, PLCH1, PLCXD3, PLPP4, PLXDC2, POLA1, POU2F1, POU6F2, PPM1L, PPP1R1C, PPP2R2B, PPP2R2C, PPP2R5E, PPP3CA, PRDM16, PRKAG2, PRKCA, PRKCB, PRKCE, PRKCZ, PRKD1, PRKG1, PRKN, PRRX1,
PTPRD, PTPRG, PTPRK, PTPRM, PTPRN2, PTPRT, RAB28, RAB8B, RAD51B, RALGPS1, RALYL, RAPGEF1, RARB, RASAL2, RBMS3, RERG, REV3L, RFTN1, RGS6, RGS7, RHBDD1, RHOJ, RIMS2, RIT2, RNF150,
RNF220, RNLS, ROBO1, ROBO2, ROR1, RORB, RSPH14, RSPO2, RSRC1, RTN1, RTN4RL1, RUNX1, RUNX2, RXRA, SAMD12, SAMD4A, SBF2, SCFD2, SDK1, SEMA3A, SEMA3C, SEMA3E, SERGEF, SEZ6L, SGCZ,
SGIP1, SH3KBP1, SHISA6, SHLD1, SIK2, SKAP1, SKAP2, SLC16A10, SLC16A2, SLC16A7, SLC22A23, SLC24A3, SLC24A4, SLC25A21, SLC2A13, SLC35F1, SLC39A11, SLC44A5, SLC4A4, SLC9A7, SLCO3A1, SMAD6, SMURF1, SND1, SNTB1,
SNX29, SNX29P2, SOX5, SOX6, SPAG16, SPOCK1, SPOCK3, SPSB4, SRGAP1, SRGAP3, ST3GAL3, ST7, STIM1, STIM2, STK32B, STK39, STON2, STOX1, STOX2, STPG2, STX8, STXBP6, SUCLG2, SUGCT, SUSD4,
SYNE1, SYT1, SYT16, SYT9, TAF3, TAFA1, TAFA2, TAFA4, TAFA5, TBC1D22A, TBC1D8, TCF12, TCF4, TEAD1, TENM1, TGFBR3, THSD4, TLL1, TMEFF2, TMEM108, TMEM117, TMEM132D, TMEM163, TOM1L2, TPD52L1,
TPK1, TRAPPC9, TRDN, TRHDE, TSHZ2, TSHZ3, TSPEAR, UBE2G1, UNC5C, UNC5D, USH2A, USP6NL, UST, VGLL4, VTI1A, VWC2, VWC2L, WDR72, XKR4, ZBTB16, ZEB1, ZEB2, ZFAND3, ZFHX3, ZFPM2,
ZMAT4, ZNF385B, ZNF423, ZNF536, ZNRF1, ZSWIM5

Set: PMC7259759-pone.0233978.s007.xlsx-507 genes-AAK1 AAK1
Study: PMC7259759
